imidazolonepropionase activity
Dictyostelium discoideum, Gene Ontology annotations

Catalysis of the reaction: (S)-3-(4-oxo-4,5-dihydro-1H-imidazol-5-yl)propanoic acid + H2O = N-formimidoyl-L-glutamate + H+.

Identifier: GO:0050480
Parent terms: is a hydrolase activity, acting on carbon-nitrogen (but not peptide) bonds, in cyclic amides
Aspect: molecular function
Evidence codes: IBA biological aspect of ancestor; IEA electronic annotation

Genes annotated directly (1):
- amdhd1 (amidohydrolase domain containing protein 1): enables, IEA; IBA
